Organism: Xenopus tropicalis
Source: Alliance of Genome Resources disease annotations
Evidence codes: IEA electronic annotation

Associated genes (1):
- ssr4 (signal sequence receptor, delta): implicated via orthology, IEA based on SSR4 (Hsa)

Disease: congenital disorder of glycosylation Iy
A congenital disorder of glycosylation I that is characterized by neurologic abnormalities (global developmental delay in language, social skills and fine and gross motor development, intellectual disability, hypotonia, microcephaly, seizures/epilepsy), facial dysmorphism (deep set eyes, large ears, hypoplastic vermillion of upper lip, large mouth with widely spaced teeth), feeding problems often due to chewing difficulties and aversion to food with certain textures, failure to thrive, gastrointestinal abnormalities (reflux or vomiting) and strabismus and has material basis in hemizygous mutation in the SSR4 gene on chromosome Xq28.
Identifier: DOID:0080574
Synonyms: CDG1Y; CDG IY; CDGIy; congenital disorder of glycosylation 1y; congenital disorder of glycosylation type 1Y; congenital disorder of glycosylation, type Iy
Parent terms: is a congenital disorder of glycosylation type I; is a X-linked recessive disease
